regulation of nitric-oxide synthase activity
Homo sapiens, Harmonizome dataset GO Biological Process Annotations 2015

Any process that modulates the activity of the enzyme nitric-oxide synthase. (Gene Ontology, GO_0050999)

Link: http://amigo.geneontology.org/amigo/term/GO:0050999
Set type: biological process

Genes (36):
- ACVR2A (activin A receptor type 2A)
- AGTR2 (angiotensin II receptor type 2)
- AKT1 (AKT serine/threonine kinase 1)
- APOE (apolipoprotein E)
- ATP2B4 (ATPase plasma membrane Ca2+ transporting 4)
- CAV1 (caveolin 1)
- CAV3 (caveolin 3)
- CNR1 (cannabinoid receptor 1)
- CNR2 (cannabinoid receptor 2)
- DHFR (dihydrofolate reductase)
- DNM2 (dynamin 2)
- EGFR (epidermal growth factor receptor)
- FCER2 (Fc epsilon receptor II)
- GCH1 (GTP cyclohydrolase 1)
- GCHFR (GTP cyclohydrolase I feedback regulator)
- GLA (galactosidase alpha)
- HIF1A (hypoxia inducible factor 1 subunit alpha)
- HSP90AA1 (heat shock protein 90 alpha family class A member 1)
- HTR2B (5-hydroxytryptamine receptor 2B)
- INS (insulin)
- KRAS (KRas proto-oncogene, GTPase)
- LYPLA1 (lysophospholipase 1)
- NOS1AP (nitric oxide synthase 1 adaptor protein)
- NOS3 (nitric oxide synthase 3)
- NOSIP (nitric oxide synthase interacting protein)
- NOSTRIN (nitric oxide synthase trafficking)
- NPR3 (natriuretic peptide receptor 3)
- PRKG2 (protein kinase cGMP-dependent 2)
- PTK2B (protein tyrosine kinase 2 beta)
- PTS (6-pyruvoyltetrahydropterin synthase)
- SCARB1 (scavenger receptor class B member 1)
- SPR (sepiapterin reductase)
- TERF2 (telomeric repeat binding factor 2)
- TERT (telomerase reverse transcriptase)
- WASL (WASP like actin nucleation promoting factor)
- ZDHHC21 (zDHHC palmitoyltransferase 21)
